# chloride transport (GO:0006821)

Organism: Drosophila melanogaster
Source: FlyEnrichr library GO Biological Process GeneRIF
Set type: genes linked to the term through PubMed papers that mention both

Genes (11):
GluClalpha, Ncc69, Nha2, Prestin, DAT, salt, Nha1, List, VGlut, fray, Wnk
